Organism: Homo sapiens
Source: Enrichr library DisGeNET
Set type: genes associated with a disease
Resource: https://www.disgenet.org

Genes (135):
- ABCG1 (ATP binding cassette subfamily G member 1)
- ADGRD1 (adhesion G protein-coupled receptor D1)
- ANG (angiogenin)
- ANK3 (ankyrin 3)
- APEX1 (apurinic/apyrimidinic endodeoxyribonuclease 1)
- APOE (apolipoprotein E)
- ATXN1 (ataxin 1)
- ATXN2 (ataxin 2)
- BCL2 (BCL2 apoptosis regulator)
- BCL2L1 (BCL2 like 1)
- BSG (basigin (Ok blood group))
- C9orf72 (C9orf72-SMCR8 complex subunit)
- CALB2 (calbindin 2)
- CAMTA1 (calmodulin binding transcription activator 1)
- CASP1 (caspase 1)
- CAT (catalase)
- CCR2 (C-C motif chemokine receptor 2)
- CD14 (CD14 molecule)
- CD68 (CD68 molecule)
- CD7 (CD7 molecule)
- CHRNA4 (cholinergic receptor nicotinic alpha 4 subunit)
- CLU (clusterin)
- CLVS1 (clavesin 1)
- CNTF (ciliary neurotrophic factor)
- CNTN4 (contactin 4)
- CREBBP (CREB binding lysine acetyltransferase)
- CST3 (cystatin C)
- CTNND2 (catenin delta 2)
- CTSD (cathepsin D)
- CYP27A1 (cytochrome P450 family 27 subfamily A member 1)
- DBX1 (developing brain homeobox 1)
- DCTN1 (dynactin subunit 1)
- DPP6 (dipeptidyl peptidase like 6)
- EPHA3 (EPH receptor A3)
- EPO (erythropoietin)
- ERVK-11 (endogenous retrovirus group K member 11)
- ERVK-12 (endogenous retrovirus group K member 12)
- ERVK-2 (endogenous retrovirus group K member 2)
- ERVK-22 (endogenous retrovirus group K member 22)
- FGF6 (fibroblast growth factor 6)
- FGGY (FGGY carbohydrate kinase domain containing)
- FMO1 (flavin containing dimethylaniline monoxygenase 1)
- FOS (Fos proto-oncogene, AP-1 transcription factor subunit)
- FUS (FUS DNA/RNA binding protein)
- GABRA1 (gamma-aminobutyric acid type A receptor subunit alpha1)
- GBX2 (gastrulation brain homeobox 2)
- GDI1 (GDP dissociation inhibitor 1)
- GFAP (glial fibrillary acidic protein)
- GRIA2 (glutamate ionotropic receptor AMPA type subunit 2)
- GRIA3 (glutamate ionotropic receptor AMPA type subunit 3)
- GRM2 (glutamate metabotropic receptor 2)
- GRN (granulin precursor)
- GSR (glutathione-disulfide reductase)
- GSX2 (GS homeobox 2)
- HFE (homeostatic iron regulator)
- HGF (hepatocyte growth factor)
- HSD17B6 (hydroxysteroid 17-beta dehydrogenase 6)
- HSF1 (heat shock transcription factor 1)
- IDE (insulin degrading enzyme)
- IGFALS (insulin like growth factor binding protein acid labile subunit)
- IL17A (interleukin 17A)
- IL2RA (interleukin 2 receptor subunit alpha)
- INA (internexin neuronal intermediate filament protein alpha)
- INPP4B (inositol polyphosphate-4-phosphatase type II B)
- ISG20 (interferon stimulated exonuclease gene 20)
- ITGA9 (integrin subunit alpha 9)
- ITPR2 (inositol 1,4,5-trisphosphate receptor type 2)
- JAK3 (Janus kinase 3)
- JUND (JunD proto-oncogene, AP-1 transcription factor subunit)
- KCNMB2 (potassium calcium-activated channel subfamily M regulatory beta subunit 2)
- KCNMB2-AS1 (KCNMB2 antisense RNA 1)
- KIF3C (kinesin family member 3C)
- KIFAP3 (kinesin associated protein 3)
- KRT18P55 (keratin 18 pseudogene 55)
- LAT (linker for activation of T cells)
- LDLR (low density lipoprotein receptor)
- LINC00351 (long independently transcribed non-coding RNA 351)
- MAPT (microtubule associated protein tau)
- MATR3 (matrin 3)
- MOBP (myelin associated oligodendrocyte basic protein)
- MT1A (metallothionein 1A)
- MT1E (metallothionein 1E)
- NEFH (neurofilament heavy chain)
- NTF3 (neurotrophin 3)
- OLFM4 (olfactomedin 4)
- OPCML (opioid binding protein/cell adhesion molecule like)
- OPTN (optineurin)
- OTOG (otogelin)
- PDGFA (platelet derived growth factor subunit A)
- PENK (proenkephalin)
- PFN1 (profilin 1)
- PNO1 (partner of NOB1 homolog)
- PON1 (paraoxonase 1)
- PON2 (paraoxonase 2)
- PON3 (paraoxonase 3)
- PRPH (peripherin)
- PSD3 (pleckstrin and Sec7 domain containing 3)
- PTBP1 (polypyrimidine tract binding protein 1)
- RBMS3 (RNA binding motif single stranded interacting protein 3)
- RRM2 (ribonucleotide reductase regulatory subunit M2)
- RXRA (retinoid X receptor alpha)
- SARM1 (sterile alpha and TIR motif containing 1)
- SELPLG (selectin P ligand)
- SERPINA3 (serpin family A member 3)
- SHC1 (SHC adaptor protein 1)
- SIX2 (SIX homeobox 2)
- SLC1A2 (solute carrier family 1 member 2)
- SLC30A3 (solute carrier family 30 member 3)
- SLC30A6 (solute carrier family 30 member 6)
- SLC33A1 (solute carrier family 33 member 1)
- SLC9A9 (solute carrier family 9 member A9)
- SMN1 (survival of motor neuron 1, telomeric)
- SNAI1 (snail family transcriptional repressor 1)
- SNCG (synuclein gamma)
- SOD1 (superoxide dismutase 1)
- SOD2 (superoxide dismutase 2)
- SQSTM1 (sequestosome 1)
- SRRM2 (serine/arginine repetitive matrix 2)
- SUGP1 (SURP and G-patch domain containing 1)
- TARDBP (TAR DNA binding protein)
- TIAM1 (TIAM Rac1 associated GEF 1)
- TLE3 (TLE family member 3, transcriptional corepressor)
- TMSB4X (thymosin beta 4 X-linked)
- TNF (tumor necrosis factor)
- TP53 (tumor protein p53)
- TREM2 (triggering receptor expressed on myeloid cells 2)
- TXNRD1 (thioredoxin reductase 1)
- UNC13A (unc-13 homolog A)
- VCP (valosin containing protein)
- VEGFA (vascular endothelial growth factor A)
- VIM (vimentin)
- VPS54 (VPS54 subunit of GARP complex)
- WNT7A (Wnt family member 7A)
- XIAP (X-linked inhibitor of apoptosis)
- ZFYVE26 (zinc finger FYVE-type containing 26)

Set: Amyotrophic Lateral Sclerosis, Sporadic
